increased circulating mineralocorticoid level
Mus musculus (genes given as human orthologs), Harmonizome dataset MPO Gene-Phenotype Associations

greater than normal blood concentration of corticosteroids that influence water and electrolyte metabolism and balance (Mammalian Phenotype Ontology, MP_0003373)

Link: http://www.informatics.jax.org/searches/Phat.cgi?id=MP:0003373
Set type: phenotype
Association: gene-phenotype associations from phenotyping studies of knockout mice
Measurement: association by various assays depending on phenotype

Genes (21):
- BSND (barttin CLCNK type accessory subunit beta)
- CLDN7 (claudin 7)
- DKK3 (dickkopf Wnt signaling pathway inhibitor 3)
- KCNE3 (potassium voltage-gated channel subfamily E regulatory subunit 3)
- KCNK3 (potassium two pore domain channel subfamily K member 3)
- LOC102723475 (potassium voltage-gated channel subfamily E regulatory subunit 1B)
- NEDD4L (NEDD4 like E3 ubiquitin protein ligase)
- NPR1 (natriuretic peptide receptor 1)
- NR3C1 (nuclear receptor subfamily 3 group C member 1)
- NR3C2 (nuclear receptor subfamily 3 group C member 2)
- PCMT1 (protein-L-isoaspartate (D-aspartate) O-methyltransferase)
- REN (renin)
- SCNN1B (sodium channel epithelial 1 subunit beta)
- SGK1 (serum/glucocorticoid regulated kinase 1)
- SLC26A3 (solute carrier family 26 member 3)
- SLC4A4 (solute carrier family 4 member 4)
- SLC9A3 (solute carrier family 9 member A3)
- STK39 (serine/threonine kinase 39)
- TGFB1 (transforming growth factor beta 1)
- VAV2 (vav guanine nucleotide exchange factor 2)
- VAV3 (vav guanine nucleotide exchange factor 3)
